Organism: Homo sapiens
Source: Gene Ontology annotations
Aspect: biological process
Evidence codes: IMP mutant phenotype

Genes annotated directly (1):
- ACVR1 (activin A receptor type 1): involved in, IMP PMID:19506109

GO term: endocardial cushion cell fate commitment
The commitment of a cell to an endocardial cushion cell fate and its capacity to differentiate into an endocardial cushion cell.
Identifier: GO:0061445
Parent terms: is a endocardial cell fate commitment; part of endocardial cushion cell differentiation
